# RIPK1-mediated Regulated Necrosis R-HSA-5213460

Organism: Homo sapiens
Source: Enrichr library Reactome 2022
Set type: genes taking part in a curated pathway
Resource: https://reactome.org/download-data

Genes (31):
BIRC2, BIRC3, CASP8, CDC37, CFLAR, FADD, FASLG, FASN, FLOT1, FLOT2, GNL3, HSP90AA1, MLKL, OGT, PDCD6IP, PELI1, RIPK1, RIPK3, RPS27A, RRM1, SDCBP, STUB1, TANK, TNFRSF10A, TNFRSF10B,
TNFSF10, TRADD, UBA52, UBB, UBC, XIAP
